Kinase: WNK1 (WNK lysine deficient protein kinase 1)
Organism: Homo sapiens
Source: KEA3, prePPI library
Content: binding partners predicted by PrePPI

Interacting proteins (299):
AAK1, AAMP, ABI1, ABL1, ABL2, ACE, ACE2, ACTA2, ACVRL1, ADIPOQ, ADORA1, ADRA1B, ADRA2B, ADRB1, ADRB2, AGT, AGTR1, AKT1, AKT2, AKT3, APP, AQP2, ARAF, ATM, ATP1A1,
ATP1B1, ATP6AP2, ATXN1, AURKA, AVP, AVPR1A, AVPR1B, BAD, BAG3, BCL6, BMPR2, BMX, BOD1L1, BRAF, BRCA1, BRS3, CALCA, CARTPT, CCND1, CCND3, CDC42, CDC42BPA, CDK12, CDK13, CDK2,
CDK4, CDK5R1, CDK6, CDKL1, CFLAR, CGNL1, CHRFAM7A, CIAO2B, CLK4, CLTB, CLTC, CNR1, COPS5, CORIN, CPAP, CREB1, CRKL, CSDE1, CSK, CSNK1A1, CSNK1E, CSNK2A1, CSNK2A2, CTNNB1, CTR9,
CYP11B2, DMPK, DRD2, DRD3, DRD5, DYRK1A, E2F3, ECE1, EDN1, EDN2, EDN3, EGFR, EIF2B2, EIF3A, EIF3K, ELAVL1, ENG, EP300, EPB41, EPB41L2, ERAP1, ERBB3, ESYT2, EZR, FAM13B,
FAM53C, FGFR1, FHL3, FLNA, FLNC, FYN, GAK, GLIS2, GOLGA4, GRB2, GRK2, GRK5, GSK3A, GSK3B, GTSE1, HDAC4, HDAC9, HIPK1, HIPK2, HIVEP2, HNRNPD, HSD11B2, HSP90AA1, HSP90AB1, HSPA4,
IGF1R, IKBKB, INSR, ITCH, ITK, ITPRID2, JAK1, JAK2, KIAA0232, KLHL2, KLHL3, KSR1, LATS1, LCK, LCP2, LIMK1, LRRK2, LYN, MACF1, MADD, MAP2K1, MAP2K4, MAP2K7, MAP3K1, MAP3K10,
MAP3K2, MAP3K20, MAP3K3, MAP3K5, MAP3K7, MAP4K4, MAP4K5, MAPK1, MAPK14, MAPK6, MAPKAPK2, MAPKAPK5, MARK3, MED4, METTL6, MINK1, MMS19, MPHOSPH9, MSL2, MT-ATP8, MYC, MYH9, NCOR1, NEDD4, NEDD4L,
NEK9, NKX2-1, NOS3, NOX1, NPR1, NPR2, OXSR1, OXT, OXTR, PAK1, PAK2, PDPK1, PFKP, PHKG2, PICALM, PIK3R1, PKN2, PLS3, PMCH, POMK, PPARA, PPARG, PPP1CA, PRKAA1, PRKACA,
PRKACB, PRKAR1A, PRKAR1B, PRKAR2A, PRKAR2B, PRKCA, PRKCD, PRKCE, PRKCI, PRKCQ, PRKDC, PRKRA, PTK2, PTK2B, PTPN11, PVR, QRFP, RAD23B, RAF1, RANBP9, RASAL3, REN, REPS1, ROCK1, ROCK2,
RPS6KB1, RSF1, SETD2, SFN, SGK1, SIK3, SIMC1, SIN3A, SIRT1, SLC9A1, SOCS1, SOD2, SP1, SPEG, SPTBN1, SQSTM1, SRC, SRPK2, SRRM2, STAT1, STAT3, STAT5B, STK24, STK25, STK3,
STK39, STK4, SUMO2, SYK, SYNPO2, SYT2, TACR1, TACR3, TAOK1, TFG, THRA, THRAP3, TLK1, TLK2, TNFAIP3, TNIK, TNNI3, TNRC6A, TNS1, TPM1, TRAF6, TRIB3, TRIM28, TSC22D1, TSC22D4,
TSSK6, TULP3, UBE2I, UBR2, UCN, UPF2, UTS2R, VCP, WNK1, WNK2, WNK3, WNK4, WWTR1, XPO1, YES1, YWHAB, YWHAE, YWHAG, YWHAH, YWHAQ, YWHAZ, ZNF106, ZNF839, ZYX
